# TNK1 (tyrosine kinase non receptor 1)

Organism: Homo sapiens
Source: KEA3, mentha library
Content: binding partners from mentha

Interacting proteins (29):
SS18L1, FAM168A, YWHAZ, SAXO1, YWHAQ, CDC37, SEC16A, HNRNPH2, GAK, YWHAH, PLCG1, JUN, CLTC, DDX5, ZNF250, ZNF329, GTSE1, TNK1, YWHAE, PDGFRA, YWHAB, HNRNPA1, HSP90AB1, YWHAG, ILF3,
HSP90AA1, SFN, GRB10, MATR3
